Organism: Arabidopsis thaliana
Source: Gene Ontology annotations
Aspect: biological process
Evidence codes: IDA direct assay; IEA electronic annotation; IGI genetic interaction; IMP mutant phenotype

Genes annotated directly (36):
- OCP3 (overexpressor of cationic peroxidase 3): acts upstream of or within, IMP PMID:19175769
- VAMP711 (vesicle-associated membrane protein 711): acts upstream of or within, IMP PMID:20423938
- AT5G04310 (Pectin lyase-like superfamily protein): acts upstream of or within, IMP PMID:34109391
- PHOT2 (phototropin 2): acts upstream of or within, IMP PMID:11740564; IGI with RCN1 PMID:20139163
- COI1 (RNI-like superfamily protein): acts upstream of or within, IMP PMID:16959575
- AT5G46220 (transmembrane protein (DUF616)): acts upstream of or within, IMP PMID:25591940
- FER (Malectin/receptor-like protein kinase family protein): acts upstream of or within, IGI with AGB1 PMID:29301953
- LrgB (uncharacterized protein): acts upstream of or within, IMP PMID:29097201
- NLP7 (NIN like protein 7): acts upstream of or within, IMP PMID:18826430
- AGB1 (GTP binding protein beta 1): acts upstream of or within, IGI with FER PMID:29301953
- CRY1 (cryptochrome 1): acts upstream of or within, IGI with CRY2 PMID:16093319 | involved in, IMP PMID:22147516; IEA
- AT5G06970 (plant/protein (DUF810)): acts upstream of or within, IMP PMID:23896897
- ABA3 (molybdenum cofactor sulfurase (LOS5) (ABA3)): acts upstream of or within, IMP PMID:16959575
- ALMT12 (aluminum-activated, malate transporter 12): acts upstream of or within, IMP PMID:20154005
- iPGAM2 (Phosphoglycerate mutase, 2,3-bisphosphoglycerate-independent): acts upstream of or within, IGI with iPGAM1 PMID:21813794 | involved in, IGI with iPGAM1 PMID:21813794; IEA
- MYB60 (myb domain protein 60): acts upstream of or within, IMP PMID:16005291 | involved in, IEA
- GLR2 (glutamate receptor 2): acts upstream of or within, IMP PMID:19143998
- CRY2 (cryptochrome 2): acts upstream of or within, IGI with CRY1 PMID:16093319 | involved in, IEA
- RD20 (Caleosin-related family protein): acts upstream of or within, IMP PMID:20952421
- AT1G11960 (ERD (early-responsive to dehydration stress) family protein): acts upstream of or within, IMP PMID:32846426
- CIPK23 (CBL-interacting protein kinase 23): acts upstream of or within, IMP PMID:17922773 | involved in, IDA PMID:36597715
- OZS1 (C4-dicarboxylate transporter/malic acid transport protein): acts upstream of or within, IMP PMID:18305484
- PIP5K4 (phosphatidyl inositol monophosphate 5 kinase 4): acts upstream of or within, IMP PMID:17883374
- AT5G65590 (Dof-type zinc finger DNA-binding family protein): acts upstream of or within, IMP PMID:23453954
- iPGAM1 (Phosphoglycerate mutase, 2,3-bisphosphoglycerate-independent): acts upstream of or within, IGI with iPGAM2 PMID:21813794 | involved in, IGI with UniProtKB:Q9M9K1 PMID:21813794; IEA
- AT1G10300 (Nucleolar GTP-binding protein): acts upstream of or within, IMP PMID:28835689
- KAT2 (potassium channel KAT1-like protein): acts upstream of or within, IMP PMID:18367672
- EDS16 (ADC synthase superfamily protein): acts upstream of or within, IMP PMID:16959575
- ABCC4 (multidrug resistance-associated protein 4): acts upstream of or within, IMP PMID:15225287
- AT3G11130 (Clathrin, heavy chain): acts upstream of or within, IMP PMID:28830938
- OST1 (Protein kinase superfamily protein): acts upstream of or within, IMP PMID:16959575
- GORK (gated outwardly-rectifying K+ channel): involved in, IMP PMID:36266492
- DOR (F-box and associated interaction domains-containing protein): involved in, IMP PMID:18835996
- VAM3 (Syntaxin/t-SNARE family protein): acts upstream of or within, IMP PMID:16244153
- AT4G12290 (Copper amine oxidase family protein): acts upstream of or within, IMP PMID:31226798
- HAI1 (PP2C protein (Clade A protein phosphatases type 2C)): acts upstream of or within, IMP PMID:22007837

Further genes annotated to more specific terms (24):
- CYCH;1 (cyclin H;1)
- BON3 (Calcium-dependent phospholipid-binding Copine family protein)
- SPP1
- HSP81-2 (heat shock protein 81-2)
- CBP20 (CAP-binding protein 20)
- AT1G25480 (aluminum activated malate transporter family protein)
- AT5G43410 (Integrase-type DNA-binding superfamily protein)
- ERA1 (Prenyltransferase family protein)
- PCAP1 (plasma-membrane associated cation-binding protein 1)
- HSC70-1 (heat shock cognate protein 70-1)
- AT1G73660 (protein tyrosine kinase family protein)
- TEJ (Poly (ADP-ribose) glycohydrolase (PARG))
- ABCG40 (pleiotropic drug resistance 12)
- HXK1 (hexokinase 1)
- AT4G24480 (Protein kinase superfamily protein)
- FAB1C (FORMS APLOID AND BINUCLEATE CELLS 1C)
- HA1 (H[+]-ATPase 1)
- AT5G48650 (Nuclear transport factor 2 (NTF2) family protein with RNA binding (RRM-RBD-RNP motifs) domain-containing protein)
- ABH1 (ARM repeat superfamily protein)
- NOGC1 (flavin containing monooxygenase FMO GS-OX-like protein)
- EULS3 (hydroxyproline-rich glycoprotein family protein)
- EEL (Basic-leucine zipper (bZIP) transcription factor family protein)
- FAB1B (phosphatidylinositol-4-phosphate 5-kinase family protein)
- AT5G64010 (U2 small nuclear ribonucleoprotein auxiliary factor-like protein)

GO term: stomatal movement
The process of opening or closing of stomata, which is directly related to the stomatal conductance (measuring rate of passage of either water vapor or carbon dioxide (CO2) through stomata).
Identifier: GO:0010118
Parent terms: is a cellular process
Child terms with annotated genes: stomatal closure (20); abscisic acid-activated signaling pathway involved in stomatal movement (2); stomatal opening (3)
